Gene list: mmu-miR-1897-3p
Species: Mus musculus
Database: Enrichr library TargetScan microRNA 2017
Set type: predicted targets of a microRNA
Resource: http://www.targetscan.org/

Genes (1191):
A1cf, Aadacl3, Aak1, Aass, Abca1, Abca5, Abcb10, Dcc, Abcc9, Abcg1, Abhd17b, Abhd2, Abhd5, Ablim1, Acadl, Acap2, Acsl1, Actl6b, Acvr2b, Adad2, Adamts14, Adamts3, Adamts5, Adar, Adcy1,
Adcy5, Adcy7, Adcyap1, Adgra2, Adgrl3, Adh5, Adipor2, Adrb1, Aff1, Aff2, Aff3, Afg2a, Agfg1, Ago4, Ahcyl2, Aida, Ajuba, Aldh1a2, Aldh5a1, Aldh9a1, Aldob, Alpk3, Alx4, Amigo2, Ammecr1l,
Anapc16, Angel1, Ank3, Ankrd26, Ankrd50, Anp32a, Anp32b, Ap1g1, Ap1s2, Ap3m2, Aqp6, Arap2, Arb2a, Arcn1, Arhgap1, Arhgap26, Arhgap28, Arhgap29, Arhgap32, Arhgap5, Arhgef12, Arhgef17, Arhgef2, Arhgef28, Arhgef38,
Arhgef7, Arhgef9, Arid1b, Arih1, Armc10, Arpp19, Arrb1, Arsj, Asphd2, Asxl1, Atad1, Atf7, Atg14, Atg2b, Atp13a3, Atp6v0e2, Atp6v1c1, Atp9a, Atpaf1, Atrnl1, Atrx, Atxn7, Atxn7l1, Atxn7l3b, Azin1,
B3galnt1, B3gnt3, Bach2, Baz1b, Bbs12, Bbs5, Bbs9, Bcas3, Bcl2l13, Bclaf1, Bdh1, Bfar, Bhlhe22, Bicd2, Bicral, Blmh, Bloc1s6, Bmp3, Bmpr2, Bpnt2, Brd8, Brwd1, Btbd3, Btla, Btrc,
C11ORF58, C12ORF49, C15ORF52, C19ORF48, C1ORF198, C21ORF91, C2cd4c, C2cd5, C2ORF68, C2ORF69, C4ORF46, C5ORF15, C5ORF63, C6ORF47, C6ORF62, C8ORF34, C8ORF46, C9, C9orf72, Cacna1b, Cacna1e, Cacna1i, Cacna2d1, Cacul1, Calb1,
Calhm2, Calm3, Calu, Camta1, Card6, Cask, Cavin1, Cbfb, Cbl, Cbx5, Ccar2, Ccdc126, Ccdc174, Ccdc25, Ccdc68, Ccdc88a, Ccng2, Ccnt2, Ccny, Cd300lf, Cd44, Cdc14b, Cdc42bpa, Cdc42bpb, Cdc5l,
Cdca5, Cdh5, Cdk19, Cdk2ap1, Cdk3, Cdk5r2, Cdkn2b, Cdon, Cds2, Cep44, Cep85l, Cep97, Cers3, Cert1, Chac1, Chd2, Chic1, Chlsn, Chmp1a, Chordc1, Chrm1, Chrna3, Chrna5, Churc1, Cks1b,
Cldn1, Cldn16, Cldn2, Clic6, Clip1, Clrn1, Clta, Cmpk1, Cnn1, Cnst, Cntd1, Cntn2, Cntnap2, Cntnap3, CNTNAP3B, Col15a1, Col19a1, Col1a2, Copa, Copb2, Cops2, Cpeb4, Cplx3, Cpped1, Creb1,
Creb5, Crebl2, Crebrf, Crebzf, Creg1, Creg2, Crispld1, Crppa, Csde1, Csn2, Csrnp3, Cstb, CT45A5, CT45A6, Ctcf, Ctdsp2, Ctdspl2, Ctr9, Cux1, Cxcr2, D630045J12Rik, Daam2, Dach1, Dbt, Dcaf12l2,
Dcaf5, Dcaf7, Dcdc5, Dcp1a, Dctd, Dcun1d5, Dcx, Ddit4l, Ddx52, Ddx6, Def8, Dennd1b, Disc1, Dlgap2, Dll4, Dlst, Dlx2, Dmrtc2, Dmtf1, Dnajc10, Dnajc3, Dnajc5b, Dpf3, Dpp8, Dpyd,
Drp2, Dsg2, Dstn, Dstyk, Dtna, Dusp3, Dyrk2, Dzip3, E2f3, Eda, Edc3, Edc4, Eeig2, Efnb2, Efr3a, Egr2, Eid2b, Eif5a2, Elfn2, Elmo1, Elmod3, Eloc, Elovl7, Emc1, Eml1,
Emp2, En2, Enpp1, Enpp4, Ensa, Entpd6, Entpd7, Epb41l5, Epcam, Epg5, Epha1, Epn2, Epop, Ercc4, Ercc6l2, Erg, Ergic1, Ermap, Ern2, Ero1a, Erp44, Ets1, Etv6, Evi5l, Exd2,
Exoc2, Eya3, Fam117a, Fam117b, Fam217b, Fam219b, Fam220a, Fancd2, Farp1, Fat3, Fbxl18, Fbxl20, Fbxl3, Fbxo10, Fbxo31, Fbxo43, Fbxo9, Fcgr4, Fchsd1, Fem1c, Fezf1, Fgfr1op2, Fhip2a, Fhl5, Fkbp1a,
Fkbp3, Fktn, Fli1, Flrt2, Flt1, Fmn1, Fmr1, Foxk1, Frat1, Fry, Fryl, Fshb, Fubp3, Rufy3, Fyttd1, Fzd3, Fzd4, Fzd7, GABPAP, Gabrb3, Gabre, Gadd45b, GAGE1, Galnt10, Gan,
Gas7, Gask1b, Gatad2a, Gatad2b, Gdap1l1, Gdf6, Gemin2, Gfap, Gfpt1, Gfra1, Gga2, Ggcx, Gid8, Glg1, Gli3, Glrx, Glul, Gm50487, Gnb1l, Gnb4, Gng12, Golga3, Golph3, Gpc4, Gpr107,
Gpr137c, Gpr180, Gpr26, Gpr34, Gpr63, Gpr68, Gpx5, Gramd1c, Gria4, Grik3, Grin2a, Grm7, Gsk3b, Guca1a, Gucd1, H2az1, Hal, Haus2, Hbegf, Hbs1l, Hdac4, Hdhd2, Hdlbp, Hectd4, Heg1,
Helz, Hemgn, Hexim1, Hip1, Hnf1b, Hoxa2, Hoxb13, Hps5, Hs3st4, Hs6st2, Hs6st3, Hspa13, Hspa5, Hspa9, Htr2a, Hunk, Hycc1, Ide, Ier2, Ifit2, Ift57, Igbp1, Igf1r, Igf2bp1, Igf2bp2,
Igfbp4, Ikzf2, Il11ra1, Il13ra1, Il17ra, Il17re, Il1rl1, Il2ra, Il6st, Inf2, Inka2, Ino80d, Insl3, Insl6, Ints5, Ints6l, Ipo7, Ipo8, Ippk, Irag1, Irak2, Irak4, Irf1, Irgq, Irs4,
Irx3, Islr2, Itgb3, Itpr1, Itpr2, Iyd, Jmjd8, Jmy, Katnal1, Kcna1, Kcnc1, Kcnd2, Kcng3, Elk1, Kcnj12, Kcnj14, Kcnj2, Kcnj4, Kcnk13, Kcnk15, Kcnma1, Kcnn3, Kcnq5, Kcns2, Kctd15,
Kctd20, Kctd5, Kctd7, Kctd9, Kdm7a, Kera, Khk, KIAA0825, Kidins220, Kif1b, Kif5c, Kifc1, Kitl, Klf6, Klf9, Klhdc10, Klhdc3, Klhdc7b, Klhl24, Klk5, KLLN, Kmt5a, Kpna3, Kpna6, Krt28,
Krt77, Krtap27-1, Krtap3-3, Krtap4-2, L3mbtl3, Lamc2, Lamp2, Large1, Larp1, Lcorl, Ldlrap1, Lep, Lgalsl, Lgr4, Lifr, Lim2, Lin7c, Lingo1, Litaf, Lman2l, Lmbr1, Lmln, Lmo3, Lnx1, Lonrf2,
Lonrf3, Lpar4, Lpin2, Lpp, Lrig1, Lrp6, Lrp8, Lrrc19, Lrrc58, Lrrc59, Lrrtm4, Lsamp, Lsm14a, Ltbp1, Luc7l3, Luzp1, Lypd6, Lzts3, Macc1, Maea, Mafg, Mageb3, Magix, Mak16, Mal2,
Maml1, Manf, Maob, Map3k2, Mapk1, Mark1, Marveld1, Mbd4, Mboat1, Mecp2, Med14, Med8, Mef2d, Meioc, Mesd, Hgf, Metap1, Mettl16, Mfap3, Mfsd6, Mgll, Mical3, Mims2, Mip, Mkrn2,
Mmrn1, Mms22l, Mnat1, Mnt, Mob1b, Mob4, Mon2, Mpl, Mplkip, Mpzl1, Mrfap1, MRFAP1L1, Mrgprx2, Mrpl42, Mrps25, Msl2, Msl3, Mtfr1l, Mtg2, Mthfr, Mtmr3, Mtmr4, Mtss1, Mturn, Mtus1,
Mtx3, Muc13, Mxi1, Mynn, Myocd, Myog, Mysm1, N4bp1, N4bp2, Naa30, Naa38, Naaladl2, Naip1, Nampt, Nars1, Nav1, Nav2, Naxd, Ncald, Ncbp3, Ncdn, Nceh1, Ncoa7, Ndor1, Ndufaf4,
Necap1, Nedd9, Neurod1, Nexmif, Nf2, Nfat5, Nhlrc3, Nhsl1, Niban1, Nipa1, Nipal3, Nipbl, Nkiras2, Nkx3-2, Nlgn2, Nmnat2, Nol4, Nomo1, NOMO2, NOMO3, Notch2, Npas3, Nptx1, Nr2c2, Nr6a1,
Nrbp2, Nsd2, Nsd3, Nsl1, Nt5dc3, Ntng1, Ntrk2, Nuak1, Nucks1, Nudt19, Nuf2, Nufip1, Nus1, Oaz2, Odad2, Odf2l, Ogdh, Ogn, Onecut2, Osbpl3, Otud6b, Oxnad1, P4ha1, Pafah1b1, Pakap,
Palld, Pank3, Pag1, Pappa, Pard6b, Parp8, Pax3, Pax8, Pcdh10, Pcdh17, Pcdhga1, Pcdhga10, Pcdhga11, Pcdhga12, Pcdhga2, Pcdhga3, Pcdhga4, Pcdhga5, Pcdhga6, Pcdhga7, Pcdhga8, Pcdhga9, Pcdhgb1, Pcdhgb2, PCDHGB3, Pcdhgb4,
Pcdhgb5, Pcdhgb6, Pcdhgb7, Pcdhgc3, Pcdhgc4, Pcdhgc5, Pcolce2, Pdcd2, Pde4b, Pdk1, Pdk3, Pdp2, Pdpn, Pdxdc1, Pdyn, Pdzk1ip1, Peak1, Pex14, Pex2, Pfdn4, Pfkfb2, Pgam1, Pgr, Phactr2, Phf2,
Phip, Pi15, Pigs, Pip4k2b, Pitpnm3, Pja2, Pkhd1, Pkn2, Plag1, Plcb4, Plek, Plekha8, Plekhh2, Plk2, Plpp3, Plrg1, Plscr1, Plxna1, Podxl, Pold3, Pole3, Popdc1, Pou4f2, Ppard, Ppargc1a,
Ppig, Ppm1b, Ppm1e, Ppm1k, Ppp1r12b, Ppp1r16b, Ppp1r9a, Ppp2r5e, PRAMEF11, PRAMEF4, Prdm10, Preb, Prkaa1, Prkab2, Prkcb, Prkd3, Prlr, Prom1, Prpf18, Prpf38b, Prps1, Prr32, Prrg2, Prrx1, Ptar1,
Ptbp3, Ptch1, Ptpro, Ptprt, Pura, Pyroxd1, Qki, R3hcc1l, Rab14, Rab22a, Rab35, Rab39b, Rab3b, Rab5b, Rabep1, Rabgef1, Rag1, Ralbp1, Ralgapa2, Ralgps2, Ranbp3l, Rap2c, Rasal2, Rasgef1a, Rbfox2,
Rbm27, Rbm4b, Rbm8a, Rere, Rfc5, Rftn1, Rgma, Rgs13, Rgs14, Rgs21, Rgs5, Ribc1, Rictor, Rimkla, Rimklb, Rnd2, Rnf11, Rnf138, Rnf149, Rnf38, Rnf8, Robo2, Rock1, Rock2, Rpp30,
Rprd1b, Rprd2, Rprml, Rptor, Rrp15, Rundc1, Runx2, Rusc1, Rxfp2, Rybp, S100pbp, Sall2, Samd3, Saraf, Sash3, Scai, Scd1, Scn4a, Scyl2, Sdc3, Sec14l2, Sec23ip, Sec31b, Selenot, Sema3a,
Sema6a, Sephs1, Sephs2, Septin3, Serpinh1, Sertad1, Sertad2, Set, Setd3, Setd4, Sf3a3, Sfmbt2, Sfxn4, Sgcb, Sgcd, Sgms1, Sgpp1, Sh2d1a, Sh2d4a, Sh3bp5l, Sh3pxd2b, Shb, Shc3, Shisa3, Shprh,
Siah2, Siglec1, Sik3, Sirt7, Skap2, Ski, Slain2, Slamf8, Slamf9, Slbp, Slc12a2, Slc15a2, Slc17a4, Slc18a1, Slc1a2, Slc22a23, Slc24a4, Slc25a21, Slc25a47, Slc25a53, Slc26a2, Slc2a10, SLC2A4RG, Slc30a6, SLC35E2B,
Slc38a4, Slc39a14, Slc39a9, Slc45a3, Slc49a4, Slc4a11, Slc4a4, Slc52a3, Slc6a17, Slc6a2, Slc6a6, Slc71a2, Slc8a1, Slc8b1, Slco4c1, Slco5a1, Slfn5, Slitrk4, Sltm, Smad2, Smad3, Smad4, Smad5, Smg1, Smim12,
Snapc1, Snx11, Snx27, Snx4, Snx9, Socs3, Socs6, Sort1, Sos1, Sowahb, Sox11, Sp6, Spag8, Spata2, Spata6, Specc1l, Spg11, Sphk2, Spopl, Sppl2a, Spred2, Sptlc2, Srarp, Srcin1, Srek1,
Srf, Srsf1, Ssh1, Ssr1, Sstr1, Ssx2ip, St6gal1, St7l, Stambp, Stard13, Stc1, Steap4, Stk10, Stk26, Strn, Stum, Stx17, Stx1b, Stx6, Sub1, Suclg2, Suds3, Sufu, Svil, Svop,
Swt1, Sys1, Syt1, Syt13, Sytl2, Tab2, Tab3, Tacr1, Taf4, Tardbp, Tars1, Tars3, Tbc1d10a, Tbc1d4, Tbl1x, Tbx19, Tbx3, Tchp, Tef, Tent5a, Tent5b, Tent5c, Terf2ip, Tex19.1, Tex47,
Tfb1m, Tfec, Tgfbi, Tgm2, Thap2, Thrb, Thsd7a, Thumpd3, Tia1, Timm8a1, Timp3, Tiparp, Tirap, Tle6, Tln2, Tlr7, Tlr9, Tmcc1, Tmem101, Tmem120b, Tmem151b, Tmem167b, Tmem170b, Tmem179, Tmem207,
Tmem215, Tmem242, Tmem245, Tmem263, Tmem33, Tmem87b, Tmem98, Tmod2, Tmprss11f, Tmprss13, Tmtc1, Tmub1, Tnfrsf11a, Tnfsf10, Tnfsf15, Tnik, Tnks, Tnpo1, Tnrc6a, Tollip, Tomm20, Tor1aip2, Tox4, TP63, Tph2,
Tpm3, Tppp, Tra2b, Trib3, Trim2, Trim33, Trim34a, Trim44, Trim59, TRIM6-TRIM34, Trmt9b, Trp53inp1, Tsc22d4, Tsn, Tsnax, Tspan14, Tspan17, Tspan2, Ttc14, Ttc5, Ttf2, Tub, Tubgcp5, Txnrd1, Tyw5,
Uaca, Ubap1, Ubash3b, Ube2b, Ube2d3, Ube2h, Ube2k, Ube2o, Ube2ql1, Ube3d, Ublcp1, Ubn1, Ubn2, Ubqln4, Ubxn4, Uck2, Uhmk1, Upp2, Usf3, Ush2a, Usp14, Usp31, Usp45, Usp46, UTP14C,
Vangl1, Vapb, Vcpip1, Vdac1, Vezf1, Vgll3, Virma, Vps26a, Vps26b, Vps36, Vps39, Vwa1, Washc4, Wdr72, Wipf1, Wnt1, Xkr9, Xpr1, Xylt2, Yaf2, Ypel2, Ypel5, Zbtb1, Zbtb26, Zbtb32,
Zbtb41, Zbtb7c, Zc3h11a, Zc3h12b, Zc3h4, Zdhhc20, Zdhhc21, Zdhhc23, Zdhhc3, Zfand5, Zfhx3, Zfp106, Zfp276, Zfp326, Zfp36l2, Zfp385c, Zfp451, Zfp46, Zfp507, Zfp516, Zfp532, Zfp583, Zfp64, Zfp664, Zfp667,
Zfp879, Zfp91, Zhx3, Zkscan6, Zkscan8, Zmat3, Zmiz1, ZNF154, ZNF248, ZNF483, ZNF530, ZNF688, ZNF780B, Zscan20, Zyg11b
